# PSAMMAPLIN A

Organism: Homo sapiens
Source: Probes & Drugs

Targets (18):
- DNMT1 (DNA methyltransferase 1): biochemical pActivity 7.73
- HDAC4 (histone deacetylase 4): biochemical pActivity 8.4; cellular pActivity 7.3
- HDAC11 (histone deacetylase 11): biochemical pActivity 8.4; cellular pActivity 7.3
- ADORA1 (adenosine A1 receptor): biochemical pActivity 4.7
- PPARG (peroxisome proliferator activated receptor gamma): cellular pActivity 5.24
- HDAC10 (histone deacetylase 10): biochemical pActivity 8.4; cellular pActivity 7.3
- SRTA: biochemical pActivity 4.32
- NCOR2 (nuclear receptor corepressor 2): cellular pActivity 7.91
- HDAC1 (histone deacetylase 1): biochemical pActivity 7.46; cellular pActivity 8.1
- HDAC2 (histone deacetylase 2): biochemical pActivity 8.4; cellular pActivity 7.3
- HDAC9 (histone deacetylase 9): biochemical pActivity 8.4; cellular pActivity 7.3
- HDAC8 (histone deacetylase 8): biochemical pActivity 8.4; cellular pActivity 7.3
- GALE (UDP-galactose-4-epimerase): biochemical pActivity 5.44
- HDAC3 (histone deacetylase 3): biochemical pActivity 8.4; cellular pActivity 7.3
- HDAC7 (histone deacetylase 7): biochemical pActivity 8.4; cellular pActivity 7.3
- HDAC6 (histone deacetylase 6): biochemical pActivity 5.55; cellular pActivity 6.51
- HDAC5 (histone deacetylase 5): biochemical pActivity 8.4; cellular pActivity 7.3
- MCA: biochemical pActivity 5.55
